# anion channel activity (GO:0005253)

Organism: Caenorhabditis elegans
Source: WormEnrichr library GO Molecular Function AutoRIF Predicted zscore
Set type: genes predicted for the term from their co-expression with genes already linked to it

Genes (199):
aagr-1, AC3.5, acs-5, act-5, adah-1, ads-1, adt-2, alh-8, ampd-1, aqp-7, asp-5, atn-1, B0303.11, bar-1, bas-1, bcat-1, best-14, bgal-2, C01B10.3, C05D12.3, C12D12.1, C14A4.12, C18B2.5, C18E9.9, C23H3.2,
C26B9.5, C29F3.7, C31H5.6, C38H2.2, C39H7.4, C49A9.9, cah-3, cah-4, cah-5, catp-7, ceh-18, cest-32, clec-56, clec-63, clec-83, clh-1, cpna-1, cpz-2, csq-1, ctsa-2, ctsa-3.1, D2092.4, dct-6, dec-7, del-6,
dhcr-24, dlk-1, dod-19, dpy-31, dsc-4, egl-44, eppl-1, exc-15, F09B12.3, F21D5.3, F22E12.1, F35C8.5, F46H5.7, F47G3.1, F49E2.2, F54D1.6, F56D5.6, F56F10.1, fard-1, fbl-1, fdgt-1, fdr-1, fshr-1, fut-1, gba-1,
gcp-2.1, ges-1, gldc-1, glt-1, got-1.2, gta-1, gtl-1, gyg-1, H43E16.1, haf-4, hir-1, hmit-1.3, hpo-34, hpo-6, hrg-11.3, hsp-25, hum-8, idhg-2, ifb-1, ifb-2, ifc-2, ifo-1, inx-15, inx-16, ipgm-1,
ipla-7, irg-7, itx-1, K04A8.1, K11D9.3, kcc-2, kin-2, klf-1, kola-2, kola-5, lec-1, lec-5, lev-11, lfe-2, lys-8, M04C3.1, mab-31, mans-2, mca-2, mct-3, mct-4, mlc-1, mmad-1, ncr-1, ndg-4,
nep-17, nep-22, nhr-14, nhr-27, nhx-2, nkb-3, nlt-1, nrfl-1, nspg-10, nspg-13, nspg-6, nspg-7.1, nspg-9, ogdh-1, pat-12, pbo-4, pcp-1, pcp-3, pept-1, pes-7, pgp-3, pmt-1, pqm-1, ptr-13, ptr-21,
ptr-24, R07C12.2, R07E3.1, R09H10.5, R10H10.3, rcs-1, rhr-1, rskn-2, saeg-1, scav-1, sma-10, sma-5, smp-2, snf-3, soc-2, spig-11, spin-1, sptl-2, str-176, T02C5.1, T08B1.1, T19D12.2, T19D12.6, T21C9.6, T28F3.8,
tax-6, trak-1, tre-3, ttr-18, unc-15, unc-43, vha-11, vha-12, vha-13, vha-16, vha-20, vha-5, vha-6, Y106G6H.1, Y32F6A.4, Y43C5A.2, Y43E12A.2, Y54F10AM.8, Y92H12A.2, zipt-13, zipt-2.1, ZK1321.4, zmp-4, zyx-1
